dUMP kinase activity
Drosophila melanogaster, Gene Ontology annotations

Catalysis of the reaction: ATP + dUMP = ADP + dUDP.

Identifier: GO:0120136
Synonyms: ATP:dUMP phosphotransferase activity; deoxyuridine monophosphate kinase activity; dUMP-kinase activity
Parent terms: is a deoxynucleoside phosphate kinase activity, ATP as phosphate donor
Aspect: molecular function
Evidence codes: IBA biological aspect of ancestor; IDA direct assay

Genes annotated directly (2):
- Cmpk (Cytidine/uridine monophosphate kinase 1): enables, IDA PMID:14592433
- CG5757 (uncharacterized protein): enables, IDA PMID:38518117; IBA
